Globicephala melas: curated Gene Ontology annotations
Source: UniProt-GOA
Evidence codes: ISS sequence or structural similarity

11-cis retinal binding (molecular function, GO:0005502)
- RHO (Rhodopsin): enables, ISS

G protein-coupled photoreceptor activity (molecular function, GO:0008020)
- RHO: enables, ISS

nitrite reductase activity (molecular function, GO:0098809)
- MB (Myoglobin): enables, ISS

oxygen carrier activity (molecular function, GO:0005344)
- MB: enables, ISS

peroxidase activity (molecular function, GO:0004601)
- MB: enables, ISS

membrane (cellular component, GO:0016020)
- RHO: located in, ISS

mitochondrial inner membrane (cellular component, GO:0005743)
- MT-CYB (Cytochrome b): located in, ISS

photoreceptor disc membrane (cellular component, GO:0097381)
- RHO: located in, ISS

photoreceptor inner segment membrane (cellular component, GO:0060342)
- RHO: located in, ISS

photoreceptor outer segment membrane (cellular component, GO:0042622)
- RHO: located in, ISS

plasma membrane (cellular component, GO:0005886)
- RHO: located in, ISS

sarcoplasm (cellular component, GO:0016528)
- MB: located in, ISS

G protein-coupled opsin signaling pathway (biological process, GO:0016056)
- RHO: involved in, ISS

absorption of visible light (biological process, GO:0016038)
- RHO: involved in, ISS

phototransduction, visible light (biological process, GO:0007603)
- RHO: involved in, ISS

removal of superoxide radicals (biological process, GO:0019430)
- MB: involved in, ISS

transducin-mediated opsin signaling pathway (biological process, GO:0141190)
- RHO: involved in, ISS
